Gene set: Icmvses
Species: Homo sapiens
Database: Enrichr library Enrichr Users Contributed Lists 2020
Set type: gene lists contributed by users
Resource: https://maayanlab.cloud/Enrichr

Genes (133):
- CPN1 (carboxypeptidase N subunit 1)
- NOD1 (nucleotide binding oligomerization domain containing 1)
- AP1M2 (adaptor related protein complex 1 subunit mu 2)
- LMO2 (LIM domain only 2)
- PDIA5 (protein disulfide isomerase family A member 5)
- SOX17 (SRY-box transcription factor 17)
- PEMT (phosphatidylethanolamine N-methyltransferase)
- LIN54 (lin-54 DREAM MuvB core complex component)
- TMEM45B (transmembrane protein 45B)
- DPYSL4 (dihydropyrimidinase like 4)
- TULP2 (TUB like protein 2)
- KLHL13 (kelch like family member 13)
- HAVCR1 (hepatitis A virus cellular receptor 1)
- TUFT1 (tuftelin 1)
- PCGF6 (polycomb group ring finger 6)
- BEX1 (brain expressed X-linked 1)
- CHPT1 (choline phosphotransferase 1)
- GUCA1ANB-GUCA1A (GUCA1ANB-GUCA1A readthrough)
- NUP160 (nucleoporin 160)
- SLC7A3 (solute carrier family 7 member 3)
- ISYNA1 (inositol-3-phosphate synthase 1)
- PNMA2 (PNMA family member 2)
- NEO1 (neogenin 1)
- PDZK1P1 (PDZ domain containing 1 pseudogene 1)
- ERCC8 (ERCC excision repair 8, CSA ubiquitin ligase complex subunit)
- LGALS4 (galectin 4)
- PACSIN3 (protein kinase C and casein kinase substrate in neurons 3)
- CHCHD4 (coiled-coil-helix-coiled-coil-helix domain containing 4)
- COL18A1 (collagen type XVIII alpha 1 chain)
- SYCN (syncollin)
- FGF10 (fibroblast growth factor 10)
- AQP9 (aquaporin 9)
- EMP1 (epithelial membrane protein 1)
- MCAM (melanoma cell adhesion molecule)
- ATP2A2 (ATPase sarcoplasmic/endoplasmic reticulum Ca2+ transporting 2)
- BOK (BCL2 family apoptosis regulator BOK)
- P4HA2 (prolyl 4-hydroxylase subunit alpha 2)
- THUMPD1 (THUMP domain 1 NAT10 acetyltransferase adaptor)
- CYB5B (cytochrome b5 type B)
- MOCS2 (molybdenum cofactor synthesis 2)
- PAPSS1 (3'-phosphoadenosine 5'-phosphosulfate synthase 1)
- TCEAL8 (transcription elongation factor A like 8)
- CASP6 (caspase 6)
- SLC5A6 (solute carrier family 5 member 6)
- AXIN2 (axin 2)
- CSF3R (colony stimulating factor 3 receptor)
- SLC34A2 (solute carrier family 34 member 2)
- CPEB2 (cytoplasmic polyadenylation element binding protein 2)
- GM2A (ganglioside GM2 activator)
- CALCA (calcitonin related polypeptide alpha)
- IFITM1 (interferon induced transmembrane protein 1)
- GATA6 (GATA binding protein 6)
- EMB (embigin)
- HNF4A (hepatocyte nuclear factor 4 alpha)
- PHC1 (polyhomeotic homolog 1)
- SLC28A1 (solute carrier family 28 member 1)
- BDH2 (3-hydroxybutyrate dehydrogenase 2)
- PDRG1 (p53 and DNA damage regulated 1)
- SLC15A2 (solute carrier family 15 member 2)
- CD81 (CD81 molecule)
- AQP8 (aquaporin 8)
- RGL3 (ral guanine nucleotide dissociation stimulator like 3)
- GDPD5 (glycerophosphodiester phosphodiesterase domain containing 5)
- IFITM3 (interferon induced transmembrane protein 3)
- SLC30A1 (solute carrier family 30 member 1)
- CSGALNACT2 (chondroitin sulfate N-acetylgalactosaminyltransferase 2)
- BHMT2 (betaine--homocysteine S-methyltransferase 2)
- SORD (sorbitol dehydrogenase)
- ARMCX1 (armadillo repeat containing X-linked 1)
- CDX2 (caudal type homeobox 2)
- ARMCX2 (armadillo repeat containing X-linked 2)
- DAB2 (DAB adaptor protein 2)
- GLRX (glutaredoxin)
- VWA5A (von Willebrand factor A domain containing 5A)
- KCNK6 (potassium two pore domain channel subfamily K member 6)
- GCH1 (GTP cyclohydrolase 1)
- LRIG3 (leucine rich repeats and immunoglobulin like domains 3)
- SATB1 (SATB homeobox 1)
- FAH (fumarylacetoacetate hydrolase)
- ZMAT3 (zinc finger matrin-type 3)
- SLCO4A1 (solute carrier organic anion transporter family member 4A1)
- POPDC3 (popeye domain cAMP effector 3)
- NID2 (nidogen 2)
- GUCA1A (guanylate cyclase activator 1A)
- NDN (necdin, MAGE family member)
- CAPG (capping actin protein, gelsolin like)
- TCF23 (transcription factor 23)
- SULF1 (sulfatase 1)
- PLXDC1 (plexin domain containing 1)
- MCM6 (minichromosome maintenance complex component 6)
- PNLIPRP2 (pancreatic lipase related protein 2 (gene/pseudogene))
- PRDX2 (peroxiredoxin 2)
- STMN2 (stathmin 2)
- ELMO1 (engulfment and cell motility 1)
- TDRD12 (tudor domain containing 12)
- SLC38A2 (solute carrier family 38 member 2)
- FKBP5 (FKBP prolyl isomerase 5)
- NUS1 (NUS1 dehydrodolichyl diphosphate synthase subunit)
- WNT7B (Wnt family member 7B)
- DMGDH (dimethylglycine dehydrogenase)
- FABP5P3 (fatty acid binding protein 5 pseudogene 3)
- SH3GL2 (SH3 domain containing GRB2 like 2, endophilin A1)
- ENOX1 (ecto-NOX disulfide-thiol exchanger 1)
- LDHA (lactate dehydrogenase A)
- GSC (goosecoid homeobox)
- CASKIN1 (CASK interacting protein 1)
- TMPRSS2 (transmembrane serine protease 2)
- STARD10 (StAR related lipid transfer domain containing 10)
- BEX2 (brain expressed X-linked 2)
- PDZK1 (PDZ domain containing 1)
- SMPD1 (sphingomyelin phosphodiesterase 1)
- MCF2L (MCF.2 cell line derived transforming sequence like)
- RILPL1 (Rab interacting lysosomal protein like 1)
- OLIG1 (oligodendrocyte transcription factor 1)
- NDE1 (nudE neurodevelopment protein 1)
- MDM2 (MDM2 proto-oncogene)
- BEX4 (brain expressed X-linked 4)
- PODXL (podocalyxin like)
- ACADL (acyl-CoA dehydrogenase long chain)
- EGR1 (early growth response 1)
- LHFPL2 (LHFPL tetraspan subfamily member 2)
- CAPSL (calcyphosine like)
- FBP2 (fructose-bisphosphatase 2)
- MGLL (monoglyceride lipase)
- FABP5 (fatty acid binding protein 5)
- USP28 (ubiquitin specific peptidase 28)
- ZMIZ1 (zinc finger MIZ-type containing 1)
- LRRC34 (leucine rich repeat containing 34)
- TUBB2B (tubulin beta 2B class IIb)
- DCLK2 (doublecortin like kinase 2)
- IGFBP2 (insulin like growth factor binding protein 2)
- CRYGD (crystallin gamma D)
- ZFP41 (ZFP41 zinc finger protein)
